Talaromyces rugulosus: curated Gene Ontology annotations
Source: UniProt-GOA
Evidence codes: ISS sequence or structural similarity

extracellular region (cellular component, GO:0005576)
- AA14A (AA14 family lytic polysaccharide monooxygenase A): located in, ISS
- AA14B (AA14 family lytic polysaccharide monooxygenase B): located in, ISS
